Organism: Danio rerio
Source: Alliance of Genome Resources disease annotations
Evidence codes: IEA electronic annotation

Associated genes (2):
- mafba (MAF bZIP transcription factor Ba): implicated via orthology, IEA based on MAFB (Hsa), Mafb (Mmu)
- mafbb (v-maf avian musculoaponeurotic fibrosarcoma oncogene homolog Bb): implicated via orthology, IEA based on MAFB (Hsa)

Disease: multicentric carpotarsal osteolysis syndrome
A syndrome characterized by progressive loss of bone, typically involving the carpal and tarsal bones, and in many cases chronic renal failure that has material basis in heterozygous mutation in the MAFB gene on chromosome 20q12.
Identifier: DOID:0111534
Synonyms: hereditary osteolysis of carpal bones with or without nephropathy; idiopathic multicentric osteolysis with or without nephropathy; MCTO; multicentric carpo-tarsal osteolysis with or without nephropathy; multicentric osteolysis, autosomal dominant; multicentric osteolysis nephropathy
Parent terms: is a autosomal dominant disease; is a syndrome; is a Osteolysis Hereditary Multicentric
